Disease: dextrocardia
Species: Mus musculus
Database: Alliance of Genome Resources disease annotations
Description: A congenital defect in which the heart is located on the right side of the THORAX instead of on the left side (levocardia, the normal position). When dextrocardia is accompanied with inverted HEART ATRIA, a right-sided STOMACH, and a left-sided LIVER, the combination is called dextrocardia with SITUS INVERSUS. Dextrocardia may adversely affect other thoracic organs.
Identifier: DOID:9565
Synonyms: Dextrocardias; heart predominantly in right hemithorax
Parent terms: is a congenital heart disease
Child terms with annotated genes: Kartagener syndrome (19); visceral heterotaxy 1 (1)
Evidence codes: TAS traceable author statement

Associated genes (1):
- Ciroz (ciliated left-right organizer protein containing ZP-N domains): implicated, TAS (Ciroz<b2b1167Clo>) PMID:39753129

Further genes annotated to more specific terms (19):
b2b2350Clo b2b1519Clo Drc1 Ccdc39 Odad2 Dnai2 Odad3 Dnah11 Ap1b1 b2b1200Clo Mbl2 Slit2 Foxj1 Dnaaf3 Dnai1 Zic3 Daw1 b2b1700Clo Dnah5
